Organism: Homo sapiens
Source: DisGeNET, curated associations
Class: Neoplastic Process

Associated genes (5):
- FER (FER tyrosine kinase): score 0.30; UNIPROT; 0 papers
- MAP3K6 (mitogen-activated protein kinase kinase kinase 6): score 0.30; UNIPROT; 0 papers
- TNK2 (tyrosine kinase non receptor 2): score 0.30; UNIPROT; 0 papers
- PLK2 (polo like kinase 2): score 0.30; UNIPROT; 0 papers
- NUAK2 (NUAK family kinase 2): score 0.30; UNIPROT; 0 papers

Disease: Endometrioid carcinoma ovary
UMLS: C0346163
